Organism: Dictyostelium discoideum
Source: Gene Ontology annotations
Aspect: molecular function
Evidence codes: IBA biological aspect of ancestor; IEA electronic annotation; ISS sequence or structural similarity

Genes annotated directly (1):
- odc: enables, IEA; ISS; IBA

GO term: ornithine decarboxylase activity
Catalysis of the reaction: L-ornithine + H+ = CO2 + putrescine.
Identifier: GO:0004586
Parent terms: is a carboxy-lyase activity
